Organism: Homo sapiens
Source: miEAA, GO Annotations indirect mature

microRNAs (17):
- hsa-miR-124-3p
- hsa-miR-1913
- hsa-miR-210-5p
- hsa-miR-24-3p
- hsa-miR-3189-5p
- hsa-miR-324-3p
- hsa-miR-324-5p
- hsa-miR-4758-3p
- hsa-miR-548an
- hsa-miR-5699-5p
- hsa-miR-6752-3p
- hsa-miR-6778-3p
- hsa-miR-6801-3p
- hsa-miR-6810-3p
- hsa-miR-6887-3p
- hsa-miR-7108-3p
- hsa-miR-885-3p

microRNA set: interstitial matrix (GO:0005614)
